arginase activity
Candida tropicalis MYA-3404, Gene Ontology annotations

Catalysis of the reaction: L-arginine + H2O = L-ornithine + urea.

Identifier: GO:0004053
Parent terms: is a hydrolase activity, acting on carbon-nitrogen (but not peptide) bonds, in linear amidines
Aspect: molecular function
Evidence codes: IEA electronic annotation

Genes annotated directly (1):
- CAR1 (arginase): enables, IEA
